# SMARCA4 (SWI/SNF related BAF chromatin remodeling complex subunit ATPase 4)

Organism: Homo sapiens
Source: RegNetwork

Targets (327):
ABCB4, ABCG2, ABL1, ACTB, ACTG1, ACTL6A, AHR, ALDOA, ALDOC, ANKRD30BL, ANXA2, AOC3, ARID1A, ARID1B, ARID2, BCR, BHLHE40, BRCA1, BRD2, BRWD1, BZW1P2, C12orf57, CA5A, CAD, CBX3,
CBX5, CCDC116, CCL14, CCND1, CCNE1, CD44, CD55, CDH1, CDKN1A, CDKN2A, CEBPB, CEP95, CHD4, CHMP5, CLIC1, CREB1, CRKL, CTNNB1, DCTN5, DDAH2, DDIT4, DDX5, DGCR8, DNAJB4, DPEP1,
DUSP1, EBI3, EDN1, EEF1A1, EGR1, EIF4A2, ELF3, ELOVL2, ENO1, ESR1, ETFB, ETS2, ETV4, FABP3, FANCA, FGL1, FLOT1, FMO5, FOS, FTH1, FTL, FZR1, G6PC1, GAPDH, GAS5,
GBA1LP, GP1BB, GPRC5A, H1-2, H1-4, H2AC11, H2AC12, H2AC13, H2AC14, H2AC15, H2AC17, H2AC20, H2AC21, H2AC4, H2AC6, H2AC7, H2AC8, H2BC11, H2BC12, H2BC13, H2BC14, H2BC15, H2BC17, H2BC21, H2BC4,
H2BC5, H2BC7, H2BC8, H3-3A, H3-3B, H3C1, H3C10, H3C12, H3C2, H3C4, H3C6, H4C1, H4C11, H4C12, H4C2, H4C3, H4C4, H4C5, H4C9, HEXIM1, HIRA, HLF, HNRNPA1, HNRNPA1P10, HNRNPA2B1,
HNRNPDL, HSF1, HSP90AB1, HSPA1B, HSPA5, ID1, IER2, IER3, IGSF1, IKZF1, JUNB, KIF2C, KMT2E, KMT2E-AS1, KRT18, LINC00910, LMNA, MALAT1, MAN1C1, MAPK1, MAT2A, MCL1, MDC1, MECOM, MPHOSPH6,
MRPS18B, MSH4, MT2A, MYC, MYO7A, NBPF1, NEAT1, NFE2, NIBAN2, NPM1, NR0B2, NR3C1, NR4A1, NUP214, PALB2, PALS2, PAX6, PBRM1, PDE4DIP, PHB1, PHF19, PI4KA, PKM, POLG2, PPIL2,
PPP1R10, PRAME, PRAME-AS, PRDX2, PTP4A1, PTPN6, PTPN7, QKI, RANBP1, RAP1A, RB1, RCC1, RELB, RFXAP, RNU11, RNU4ATAC, ROCK1P1, RPL13A, RPL13AP5, RPL23A, RPL37, RPS11, RPS12, RPS18, RPS2,
RPS9, RPSA, S100A5, S100A6, SCN8A, SDF2L1, SETD5, SGK1, SIK1, SLC27A2, SLC2A3, SLC35B2, SLC38A2, SLC3A2, SLC4A8, SMARCB1, SMARCC1, SMARCE1, SNAP29, SNHG1, SNHG12, SNHG29, SNHG3, SNHG32, SNHG5,
SNORA1, SNORA10, SNORA16A, SNORA18, SNORA33, SNORA4, SNORA40, SNORA44, SNORA6, SNORA61, SNORA62, SNORA63, SNORA64, SNORA70, SNORA8, SNORA81, SNORD100, SNORD101, SNORD12, SNORD12B, SNORD12C, SNORD2, SNORD22, SNORD25, SNORD26,
SNORD27, SNORD28, SNORD29, SNORD30, SNORD31, SNORD32A, SNORD33, SNORD34, SNORD35A, SNORD35B, SNORD42A, SNORD42B, SNORD44, SNORD45A, SNORD45B, SNORD45C, SNORD47, SNORD48, SNORD49A, SNORD49B, SNORD4A, SNORD4B, SNORD5, SNORD50A, SNORD50B,
SNORD52, SNORD6, SNORD60, SNORD65, SNORD72, SNORD74, SNORD75, SNORD76, SNORD77, SNORD78, SNORD79, SNORD80, SNORD81, SRSF3, SRSF7, SS18, STAT2, STK11, STX10, STX5, SULT1A1, SULT1A2, TAF12, TEKTIP1, TFAP2A,
THAP7, THAP7-AS1, THUMPD3-AS1, TLCD1, TM4SF1, TMEM255B, TMF1, TP53, TPM4, TRMT2A, TSPOAP1, TUBB, UBC, UBE2L3, UBXN11, UNK, WDR74, YDJC, ZBTB37, ZC3H10, ZFAS1, ZFP36, ZMYND11, ZNF280A, ZNF595,
ZNF718, ZNFX1
